Organism: Homo sapiens
Source: Harmonizome dataset GEO Signatures of Differentially Expressed Genes for Diseases
Set type: disease perturbation
Association: gene-disease associations by differential expression of gene following disease perturbation
Measurement: gene expression by microarray

Increased expression (300):
UBE2I LONP2 ERBB3 FSIP1 TGFA PCGF3 DTX4 PSD3 FAXC LIPH EXOSC1 TGFBR1 GTF2IRD1 FBXO22 PERP FARP1 LOC100131508 LOC100506207 PDGFC TPD52L1 BFAR MGAT4B SLC35F2 CC2D2B GALE
INSR PROS1 GABBR2 DOCK9 ATP11A GTPBP3 YIF1B DRD3 ERC1 COL8A1 RBMS2 NPC2 SPECC1 SYT12 MAPKAPK3 TPT1 MYEF2 NGEF PLS3 PLRG1 ZMAT3 CDK2AP1 ADK POU2F3 DDR1
MEGF9 MXRA8 KIAA1217 MRPS25 LAD1 RBM17 DERA CCND1 SUMO2 WNT3 MIMS2 PGPEP1 LRRC26 EFR3A EPS8 MSN XPR1 ACOX1 FEZ2 MTNR1B PTPRK SNHG7 PON2 BHLHE41 DPYSL3
PPFIA1 PARP4 SLC17A4 TXNDC9 DCBLD2 RNF139 SIPA1L1 MCTP2 FAM149B1 RAD23B TANC2 KLHL2 MYH14 SLC7A2 SNHG6 CDH6 EMC9 MYH10 AFAP1 LRATD1 UBFD1 RAB14 GAGE1 IDS LOC100507165
PAM TFG ATRNL1 SCARB2 PARD3 PPP1R9A IL13RA1 ETV5 ABCC3 SPRYD3 SYCE1L PDE5A KCNQ3 EEF1A1 CAMK2N1 HEY2 TSPAN13 MTDH LYST FAM3C GAS6 CDKN2B RPL7A CBY2 METTL9
RNF125 CHPT1 GALNT7 TMEM41A SINHCAF FUCA1 IKBIP GRHL3 ITPRIPL2 ISM2 RAD18 MAML3 C6orf118 COL9A1 SLC35E1 STRA6 FXYD4 MPP7 LZTS2 IDH1 PGR RPS6 ETV4 EMILIN2 CLDN10
GJB3 SPATS2 LY6E-DT PATJ SREBF1 RUNX2 CRH UNC5CL TMEM43 EDC3 GPRC5B ST3GAL5 ADAMTSL4 TUSC3 UBE2Q1 IGF2BP2 NRP2 THRSP SLC11A2 LOC100130744 RHBDD1 PLXNC1 ENOPH1 CD47 CCND3
CFI PMEPA1 LOC729680 CDH7 KRT15 PIK3R2 CHD4 MTCL3 SERPINA1 CTTN SOX11 PRSS23 EPHA4 MRC2 PLXNA3 DTD1 GPD2 BICD1 PPP1R26 AGRN PRKAB1 RNF24 KCNK1 LPAR5 CLU
IFFO2 KLHL27 SDR16C5 MRPL33 BICDL2 GREB1 HCN1 AHCYL1 PDE9A ADD1 FN1 AHNAK2 ITPR2 RNF186 MVP KAT8 LOC100129029 FNTA PIGM CELF4 XPO5 PDXDC1 CTTNBP2NL HSD17B1 VKORC1L1
CDC45 FGD5-AS1 ESRG PTPRF STARD6 ELMO2 RNF144A PLEKHA4 RNF115 LGALS3 ZNF497 CTBP1 SRGAP2 EEF2 GAS5 TMCC1 SOX4 CNPY1 TMPRSS6 PARP9 RAB27A BTBD2 HMGA2 TRAF7 QPCT
SGMS1 EEF1G PLK2 ANKH ELOVL6 NUDT3 CCNG1 CLPX KLK7 TANC1 C18orf15 LYPD4 ZDHHC20 ECE1 IER5L LOC100507642 DERL1 AMMECR1 CLEC16A NR2C2 ICAM4 ACLY PLCD3 ZNF287 CNIH4
NOX4 SLC22A31 HMGB3P30 APLP2 BTF3 SIPA1L2 UBQLN2 STMN2 LPAR3 RPL14 VAMP8 ACP1 RARG PLXNA2 IL12A ARSD KDM2A TRAPPC4 GSR SHROOM4 AVL9 LINC00189 ABCB9 AQP5 UMODL1

Decreased expression (300):
TCF24, LAYN, ENY2, XKRY, GNAI1, CBX3P2, HGD, GATM, PPM1L, FRMD6-AS1, MAPKAPK5, GNG13, EXOC8, PID1, GPM6A, CLMN, WDR72, DPP6, PLCH1, PCBP2, PIGN, CLCNKB, TTLL7, PLA2R1, VDAC3,
LOC645513, TFCP2L1, FAM241A, TAFA1, POLR2B, ARHGEF9, RTN3, LOC100996251, LOC100996385, IPCEF1, STOX2, LOC646736, ISG20L2, KATNAL2, GNA14, ASPH, FKBP4, FAM234B, GOLGB1, AAK1, ERBB4, MPC1, DAZ2, MYO10, SBSPON,
RFTN1, LOC339874, SPATA17, RAVER2, LIFR, ZC4H2, TUBB1, KLHL3, SHANK2, RNF150, GHR, PTGER1, SLC24A3, TCF7L1, CDH16, TPMT, WDR49, ATP5F1E, CD40LG, AOX1, TMEM171, BCL2, RANBP10, SACM1L, MAPKAP1,
CDR2, UBR1, RABEP1, SERTM1, FAM167A, LINC00092, L3MBTL4, SLC7A6OS, RGS8, CBLB, ZNF22, ARHGAP24, SERPINB7, TG, RASSF9, GRK5, KMT5A, FBXL5, BMPR1A, MATN2, MSRB2, UVRAG, OSBPL1A, CNTN5, GARNL3,
CCDC85A, NEMP2, TRPM6, SP3, FAM169A, ANK3, PTPRB, RAP1GAP, SPANXC, C8orf48, ZBTB5, EPAS1, HNRNPH2, ISCA1, ZDHHC11, SPAG5, NETO2, ATXN10, FLRT1, GNAL, RPS6KA6, TNS1, SOX21, MAPK10, ARPC5,
ITPR1, IGSF10, CASZ1, GABRB3, CACNA2D1, PUS7, FHDC1, PIGX, NUCB2, KRTAP4-4, SPANXA1, IGFBPL1, FASTKD2, TBC1D5, SDC2, ADH1B, USP7, LINC00667, PRKD1, CSRP2, ATP2C2, ABHD6, MAPKBP1, ENO1-AS1, FOXO1,
WWOX, COX7BP1, PAPSS2, EDN3, EPHB1, PPIEL, FLJ12120, SOS1, GALNT10, MID1, DDX31, ZC3H12C, CHKA, ALDH9A1, FAM226B, GFRA1, PCDHGB7, CWC25, PIK3R3, TRMT5, UQCRB, FZD8, ABCA6, CFAP97D1, PRKAA1,
TMED4, SPIRE2, WSCD2, ELAPOR1, JUN, FAM120AOS, PRIMA1, ANKDD1A, PELO, GLI3, DIPK1A, SPATA13, LRP2BP, ETF1, ITM2A, C6, THAP6, ARHGEF3, HNRNPU, BCHE, TERF2, DIS3L2, RC3H1, HS6ST3, ZBED3,
EEPD1, HNRNPA3P1, MLXIP, ARHGAP6, ERVK13-1, CACNA1D, WBP11, PBX4, GPD1L, NEK11, RBFOX2, FOXP2, ALDH6A1, LOC283588, WFS1, OGDHL, EML6, AKR1C2, ZEB2, ADGRL2, COX6C, CLYBL, HOXA7, CCDC110, MAPK8,
LPGAT1, NCOA3, COG5, EIF5, CYB561, MOB4, RILPL1, BMP8A, CAPN6, KCNA3, RAB6B, SRSF3, KCNAB1, GPR83, UPF3A, ADGRV1, FAM13A-AS1, PLSCR4, KCNIP3, TMEM178A, RCBTB2, ABCA8, GMPPB, LOC728853, PIAS2,
CALCOCO2, C6orf52, FOXRED2, TGFBR3, GCOM1, ZNF782, FLT1, STARD13, MTCP1, PPP6R3, PRPSAP2, SLC4A4, PDE7B, FAM85A, ACE, EYA3, DRC8, USP9X, GHITM, SLC22A23, DSTN, LRRC7, TMEM184C, NUDT16, WASF3,
NDUFB3, CCT5, POLR2J4, SPG7, LDB2, CREG1, CNOT1, KBTBD11, RIPK1, EML1, PRAG1, MTARC2, LHCGR, RDH8, LOC283914, RYR2, PPP1R13B, CRYBG3, APBB3, CDKL1, PLAGL2, CHD3, ARIH2, PLEKHH2, PCGF1

Gene list: Papillary Carcinoma of the Thyroid_Thyroid Gland (MMHCC)_GSE3678
Study: GSE3678
Link: http://www.ncbi.nlm.nih.gov/geo/query/acc.cgi?acc=GSE3678
